ORC3
Homo sapiens, Harmonizome dataset Pathway Commons Protein-Protein Interactions

origin recognition complex, subunit 3. The origin recognition complex (ORC) is a highly conserved six subunits protein complex essential for the initiation of the DNA replication in eukaryotic cells. Studies in yeast demonstrated that ORC binds specifically to origins of replication and serves as a platform for the assembly of additional initiation factors such as Cdc6 and Mcm proteins. The protein encoded by this gene is a subunit of the ORC complex. Studies of a similar gene in Drosophila suggested a possible role of this protein in neuronal proliferation and olfactory memory. Alternatively spliced transcript variants encoding distinct isoforms have been reported for this gene. [provided by RefSeq, Jul 2008] (NCBI Entrez Gene Database, 23595)

Link: http://www.ncbi.nlm.nih.gov/gene/23595
Set type: interacting protein
Association: protein-protein associations from low-throughput or high-throughput protein-protein interaction data
Measurement: association by data aggregation

Genes (746):
ABCF1, ABCF3, ACIN1, ACTB, ACTL6A, ACTR1A, ACTR2, ADNP, AFG2A, AFG2B, AHNAK, AKAP8, ANAPC1, ANAPC2, ANAPC7, ANLN, ANXA11, ANXA7, AP1B1, AP3B1, APBB1IP, API5, APP, AQR, ARAP1,
ARCN1, ARF4, ARF5, ARFGEF2, ARFIP1, ARGLU1, ARHGEF1, ARHGEF2, ARID1A, ATM, ATR, ATRIP, ATRX, AURKA, AURKB, BABAM1, BAZ1A, BCAS2, BCL7C, BCLAF1, BID, BLM, BRCA1, BRD2, BRD4,
BRD7, BRD8, BRIX1, BTAF1, BUB1, BUB1B, BUB3, BZW1, BZW2, CAND1, CAPG, CAPZA1, CARD10, CBX5, CCNA1, CCNA2, CCNB1, CCNE2, CCNT1, CCT2, CCT3, CCT4, CCT5, CCT6A, CCT7,
CCT8, CDC16, CDC20, CDC23, CDC27, CDC45, CDC5L, CDC6, CDC73, CDK1, CDK12, CDK2, CDK3, CDK4, CDK9, CDKN1A, CDKN1B, CDKN2AIP, CHD1L, CHD3, CHD4, CHD7, CHD8, CHEK1, CHERP,
CKAP5, CLASP1, CLINT1, CLP1, CNOT1, CNOT10, CNOT12, CNOT3, COPA, COPB1, COPB2, COPG1, COPG2, COPS3, COPS5, COPS6, CPNE3, CPSF1, CPSF2, CPSF3, CPSF4, CPSF7, CSE1L, CSK, CSTF3,
CTBP1, CTBP2, CTNNA1, CTNND1, CTTN, CUL1, CWC15, DBF4, DCTN1, DCTN2, DDB1, DDX1, DDX17, DDX19A, DDX19B, DDX21, DDX23, DDX39A, DDX39B, DDX3X, DDX41, DDX42, DDX46, DDX47, DDX5,
DDX6, DEPDC7, DHX15, DHX8, DHX9, DIAPH1, DIAPH3, DIDO1, DMAP1, DNAJA1, DNAJC13, DNM1L, DNM2, DOCK1, DOCK2, DOCK5, DOCK8, DPF2, DRG1, DSP, DTYMK, DYNC1H1, DYNC1LI1, DYNC1LI2, EBNA1BP2,
ECT2, EDC4, EEF1A1, EEFSEC, EFTUD2, EHD1, EHD4, EHMT1, EIF2B4, EIF2D, EIF2S1, EIF2S2, EIF2S3, EIF3B, EIF3E, EIF3G, EIF3H, EIF3I, EIF3L, EIF4A1, EIF4A2, EIF4A3, EIF4G2, EIF5B, ELAVL1,
ELF2, ELP1, ENAH, EP300, EPB41L3, EPPK1, EPS8L2, ERAL1, ERCC1, ERCC6L, ETF1, ETV6, EWSR1, EXOC1, EXOC2, EXOC3, EXOC4, EXOC5, EXOC7, EXOSC10, EXOSC6, FAF1, FANCD2, FANCI, FASN,
FEN1, FERMT1, FHOD1, FIP1L1, FUBP1, FUS, FYTTD1, FZR1, G3BP2, GAPDH, GATAD2A, GATAD2B, GCN1, GEMIN4, GEMIN6, GMPS, GNA14, GNAS, GNB3, GOLGB1, GPS2, GSDME, GSPT1, GTF2I, GTF3C1,
GTF3C2, GTF3C3, GTF3C4, GTF3C5, GTPBP1, GTPBP4, GULP1, HAUS7, HBS1L, HDAC1, HDAC2, HDLBP, HELLS, HIC2, HIP1R, HIRA, HLTF, HNF4A, HNRNPA0, HNRNPA1, HNRNPA2B1, HNRNPA3, HNRNPAB, HNRNPC, HNRNPD,
HNRNPF, HNRNPH1, HNRNPK, HNRNPM, HNRNPR, HNRNPU, HSP90AA1, HSP90AB1, HSP90B1, HSPA12A, HSPA1B, HSPA5, HSPA6, HSPA8, HSPB1, HSPD1, HTATSF1, HUWE1, IK, ILF2, ILF3, ILK, INTS1, INTS12, INTS13,
INTS3, INTS6, INTS8, IPO5, IPO7, IPO9, IQGAP1, ITPK1, KANSL1, KDM1A, KHDRBS1, KIF11, KIF21A, KIF27, KIF2C, KIF4A, KIFBP, KMT2D, KNL1, KPNA1, KPNA2, KPNB1, KTI12, LAS1L, LDLRAP1,
LENG9, LIMS1, LMNA, LMO7, LRRC1, LRRC40, LRRC47, LRWD1, LUC7L2, MACF1, MAD1L1, MAGED2, MAGEE2, MAP2K2, MAP2K3, MAP2K4, MAP2K7, MAP7, MARK2, MATR3, MBD3, MCM10, MCM2, MCM3, MCM4,
MCM5, MCM6, MCM7, MCMBP, MDN1, MED12, MED12L, MED16, MED4, MELK, METTL13, MLH1, MLKL, MORF4L1, MORF4L2, MPP2, MRE11, MSH2, MSH6, MTA2, MTA3, MTREX, MVP, MYBBP1A, MYH9,
MYO15B, NACC1, NAT10, NBN, NCAPD2, NCAPG, NCAPH, NCOR1, NCOR2, NDC80, NELFB, NELFCD, NF1, NFIC, NFKB2, NIBAN2, NIPBL, NOLC1, NONO, NPM1, NR2C2, NR2F2, NR2F6, NRG1, NSF,
NSUN5, NUCLEOLIN, NUDC, NUDT21, NUF2, NUP107, NUP153, NUP155, NUP37, NUP93, OLA1, ORC1, ORC2, ORC4, ORC5, ORC6, OXSR1, PABPC1, PABPN1, PAK1, PAK4, PALD1, PARP1, PARP4, PARVA,
PARVB, PAXIP1, PBRM1, PCBP1, PCBP2, PCF11, PCNT, PDCD6IP, PDLIM7, PELO, PELP1, PFKM, PFKP, PHGDH, PICALM, PIK3R4, PKN2, PKP3, PLEC, PLK1, PLRG1, PLXDC2, PNN, POGZ, POLA1,
POLA2, POLD1, POLE, POLE2, POLR1C, POLR2A, POLR2E, POLR3D, POLR3E, PPFIA1, PPM1D, PPP1CA, PPP2R1A, PPP2R1B, PRCC, PRIM1, PRIM2, PRKAG1, PRKDC, PRP4K, PRPF19, PRPF3, PRPF40A, PRPF6, PRPF8,
PSMC1, PSMC2, PSMC3, PSMC4, PSMC5, PSMC6, PSMD1, PSMD11, PSMD12, PSMD13, PSMD2, PSMD3, PSTPIP2, PTBP1, PTBP2, PTBP3, PUF60, PUM1, PUM2, PURA, PWP1, RACGAP1, RAD18, RAD21, RAD50,
RAE1, RALY, RANBP2, RANGAP1, RAVER1, RB1, RBBP4, RBBP5, RBBP7, RBM10, RBM14, RBM15, RBM17, RBM39, RBM4, RBM45, RBM7, RBMX, RCOR1, RFC2, RFC3, RFC4, RFC5, RFX1, RFX5,
RIF1, RING1, RIOK1, RNF130, RNF17, RNF2, RNF32-DT, ROCK2, RPL12, RPL13, RPL19, RPL22, RPL23A, RPL24, RPL3, RPL31, RPL36, RPL4, RPL7A, RPL8, RPLP0, RPS13, RPS14, RPS18, RPS19,
RPS25, RPS3, RPS6KA4, RPS6KB2, RTCB, RUVBL1, RUVBL2, RXRB, SART1, SCAF8, SCRIB, SCYL2, SEC23A, SEC23B, SEC24C, SEC31B, SEH1L, SENP3, SEPTIN7, SEPTIN9, SETX, SF3A1, SF3A2, SF3A3, SF3B1,
SF3B2, SF3B3, SF3B4, SFI1, SFPQ, SHC1, SHMT2, SHOC2, SHROOM3, SIN3A, SMARCA2, SMARCA5, SMARCAD1, SMARCB1, SMARCC1, SMARCC2, SMARCD1, SMARCE1, SMC1A, SMC2, SMC3, SMC4, SMCHD1, SMN2, SNAPC4,
SND1, SNRNP200, SNRNP40, SNRNP70, SNRPA, SNRPA1, SNRPB2, SNRPD1, SNRPD3, SNRPE, SNUPN, SNW1, SNX12, SNX2, SPEN, SPTAN1, SPTBN1, SQSTM1, SREK1, SRP19, SRP54, SRP68, SRP72, SRRM1, SRRM2,
SRSF1, SRSF11, SRSF2, SRSF3, SRSF4, SRSF5, SRSF6, SRSF7, SSUH2, STAB1, STAG1, STAG2, STAT3, STK24, SUGT1, SUMO1, SUMO2, SUPT16H, SUPV3L1, SYMPK, SYNCRIP, TAF12, TAF15, TAF5L, TAF9,
TANC2, TAOK1, TARDBP, TBL1XR1, TCP1, TERF2, THAP1, THOC1, THOC2, THRAP3, TIAL1, TLN1, TLN2, TMOD3, TMPO, TNFAIP2, TNPO1, TOX4, TPR, TPX2, TRAF3, TRAP1, TRIM21, TRIM28, TRIP12,
TRIP13, TRMT1L, TRRAP, TRUB1, TSG101, TTK, TUBA1C, TUBA3E, TUBA4A, TUBB, TUBB1, TUBB3, TUBB4B, TUBG1, TUBGCP2, TUBGCP3, TUBGCP4, TUFM, TWF1, U2AF1, U2AF2, U2SURP, UBA5, UBC, UBE2M,
UBE2N, UBE2Q1, UBE2S, UBL4A, UBN1, UCHL5, UMPS, UNC45A, UPF1, UPF2, USO1, USP10, USP24, USP39, USP48, VASP, VIM, VPS33A, VPS33B, VPS35, VPS36, VPS51, VRK1, WAPL, WDR18,
WDR33, WDR5, WIZ, WRNIP1, XPO5, XPO6, XRCC5, XRCC6, XRN2, YBX3, YEATS4, YLPM1, YTHDC2, YWHAE, YY1, ZBP1, ZBTB7C, ZC3HC1, ZNF326, ZNF516, ZNF638
